Organism: Homo sapiens
Source: miEAA, miRPathDB GO Biological process mature

microRNAs (2):
hsa-miR-4761-3p, hsa-miR-561-3p

microRNA set: plasma membrane tubulation
